# mitochondrial crista junction

Organism: Caenorhabditis elegans
Source: Gene Ontology annotations
Aspect: cellular component
Evidence codes: IBA biological aspect of ancestor

A tubular structure of relatively uniform size that connects a mitochondrial crista to the mitochondrial inner boundary membrane.

Genes annotated directly (1):
- W04C9.2 (MICOS complex subunit MIC13): is active in, IBA

Identifier: GO:0044284
Synonyms: crista junction; cristae junction
Parent terms: is a organelle membrane contact site; part of mitochondrial inner membrane
